DDX5
Homo sapiens, Harmonizome dataset Pathway Commons Protein-Protein Interactions

DEAD (Asp-Glu-Ala-Asp) box helicase 5. DEAD box proteins, characterized by the conserved motif Asp-Glu-Ala-Asp (DEAD), are putative RNA helicases. They are implicated in a number of cellular processes involving alteration of RNA secondary structure, such as translation initiation, nuclear and mitochondrial splicing, and ribosome and spliceosome assembly. Based on their distribution patterns, some members of this family are believed to be involved in embryogenesis, spermatogenesis, and cellular growth and division. This gene encodes a DEAD box protein, which is a RNA-dependent ATPase, and also a proliferation-associated nuclear antigen, specifically reacting with the simian virus 40 tumor antigen. This gene consists of 13 exons, and alternatively spliced transcripts containing several intron sequences have been detected, but no isoforms encoded by these transcripts have been identified. [provided by RefSeq, Jul 2008] (NCBI Entrez Gene Database, 1655)

Link: http://www.ncbi.nlm.nih.gov/gene/1655
Set type: interacting protein
Association: protein-protein associations from low-throughput or high-throughput protein-protein interaction data
Measurement: association by data aggregation

Genes (2519):
GRPEL1 LARP1 MAP3K7 SMURF2 NUCLEOLIN TSR1 YWHAB SPC25 ACTR3 SSUH2 CHEK1 RNMT LUC7L NUP153 THBS1 POLE TBK1 MRPL9 SEPTIN7 STAG1 MAP1LC3A MRPL41 UPF2 ACTA2 ECPAS
TNK1 MTREX PRDX2 SEC23B ILF2 ZC3H11A HBG1 VPS33A CTPS1 TUBA3C RPL15 SRRM2 SLC25A6 MRPL3 GTF3C3 EPS15 MYO3B GNAI3 SEPTIN2 HJURP VTA1 GEMIN5 FERMT3 CLINT1 ME2
POLD1 DDX39A MAP2K2 C18orf32 LSM12 RFX1 YTHDF2 RBM28 TOMM34 CYFIP1 MARCKS POLR2A ANXA7 PPIL1 YY1 OAT HEXIM2 DPY30 CUL1 MAP4K4 MORF4L1 GM2A TUBB1 GLRX3 SNRPB
NAP1L4 KRT6A MBL2 ALKBH5 FLNB PPP1CB RNPS1 DNAJC13 SCAP PABPC4 DEPDC7 TRIM45 ABCF1 WBP2 TOP2B CALD1 HBE1 NDUFS1 TCERG1 EXOC2 FNIP1 STK4 MRPS15 GPATCH4 EXOSC9
FLG METTL1 BMS1 MAPK10 FYCO1 FER LSM6 RBBP6 DNAJA3 CENPA PRKN EIPR1 DYNLL1 EBNA1BP2 EXOC1 RBM26 TDRD5 CAPN1 MRPL43 ACTL6A PRPF38B EIF2S3 ADNP HMGB3 DHX36
GRSF1 IPO9 KHDRBS1 SP1 CTNNB1 ANXA5 POLR3E UFL1 AGO3 PRORP EDC4 DENND3 UBA1 VDAC3 HLTF VPS36 BID SMARCA5 PEF1 PDE4D CSTF3 TFPI SNRPA CDK9 GTF3C5
CALR SLC27A2 MISP XRCC5 TARS1 KTN1 PRCC RPS5 NT5DC2 HK2 IGKC ASPH ILF3 CDC42 CHCHD2P9 DGKZ SNX12 SSR4 TRIM28 SRSF5 BRD2 RFC2 ROCK2 CLP1 UBE3C
APOB KRT8 ESPL1 EIF4E GSK3B PKP1 MARCKSL1 COASY RIOK1 APRT H2BC17 PRDX4 CYP4Z2P EPPK1 KTI12 CPAP CWF19L2 ARHGAP21 CSE1L POP5 RBM14 SNAP29 TFB2M TSGA10 SF3A2
DDB2 CCT2 TSN MRPS28 MRPS9 SLC25A5 NCAPD3 VRK1 EIF2B4 MDN1 PSMA4 YBX3 PPP2R2B GTF2E1 NELFE CSN2 INTS13 EPB41L1 WDR5 MACC1 HSD17B4 NCBP1 SUB1 RBM19 POLR3F
ESYT1 PGGT1B RPS6KB2 PRKCD API5 ANKFY1 HIC2 RPL30 SLTM DDX47 FAM151B INTS8 CBLB GPS2 RPS6KA4 PRPF6 COPA BLVRB LGALS7B ATP5F1A CELF1 MEX3C PGK1 RPS27 CCDC59
EEF1B2 SMARCAL1 KCNAB2 MDH2 CPSF2 FOLR1 KRT10 HNRNPLL SMARCC2 GLO1 LYPLA2 NAA38 DNAJC7 SACK1H TGM3 MRPL17 SRP9 AP3B1 ATG4B MLF2 HSP90B1 ASF1A PEBP1 LSG1 MCM3
ACTG2 PSMD6 TCEAL1 PRKCZ MRPS18C UBE2O PBRM1 MVP ZCCHC8 GLYR1 WAPL TSR2 XAB2 TRMT1L DDX6 PSME3 ACTG1 ARAF EIF2B3 AURKB IQGAP3 GTF2B PPIB NQO1 ATP1A2
MAX MLH1 RNASEH1 PIK3CA ARID3A SRPRA KCNH2 SPAG17 S100A16 FANCD2 LARP4 TOX4 PAXIP1 TRMT61A CHERP EFTUD2 MBNL1 AP1B1 HUWE1 CARD10 RPL4 PMF1 TMED1 FLII ALDH8A1
SF3A3 MRPL2 TUBB CNOT12 AIRE PWP2 AAMP KRT9 TANK YWHAG KLB SHOC2 GABARAPL1 BTAF1 CLPB CHD1L FXR1 MTFMT NCOR2 ZFP91 COX6C CLK3 PIN1 TBL2 SMN2
RBM4B IMMT RCOR1 DNM1L MAP1A NME2 GNB1L DNAJB6 SRP19 POLR1G UBA5 H1-0 NCOA2 PRPF40A XPOT H1-1 ALDH1B1 TRIM5 APOBEC3C PAFAH1B3 HSD17B10 SERPINA12 MYCBP2 PECR KRT77
RALY F7 FAU PYGB SRPRB ACTBL2 CDK12 SNRPD3 DOK1 CSK FTO SPC24 NPM1 CBR3 PA2G4 EIF3G CELF2 PYGL NOA1 KBTBD6 PLRG1 TBC1D2B PDCD6 MAPK1 IGSF8
SAR1B APOD SQSTM1 INTS1 NOC3L LDHA TBP HNRNPUL2 ANKRD17 CPNE1 EIF2S1 PIP4K2A RO60 PDIA6 MAP2K3 AGBL1 TRAP1 G3BP2 GCN1 NCOA5 RBBP5 TJP2 CAMK1 DNAAF4 BCL7C
LARS1 TUBG1 SNRPD1 DNAJC10 LDHB TUBA1B G3BP1 MICU1 SYN1 HSPA1B PPT1 RPL36 KIF11 UNC80 PFKL SEC24C NOP2 DNAH1 RPL31 DNM2 SRPK1 CDC73 STK3 NSF GGH
EIF3A NUP188 VDAC1 XRCC1 PIK3R2 DDX17 RPL27A SHMT1 RBM15 TOP2A TRIM11 UBL5 VIM IRS4 PPHLN1 GP1BB ACIN1 YES1 GDI2 SNRPC EIF3M PKN2 H1-2 DDR1 MOV10
GTF3C2 RAD50 DHX57 ADD3 MYOCD AMPD1 RPS21 PSMD11 CCNB1 SLC25A22 LSM4 CCAR1 TNNT1 EXOSC5 PELO CFAP410 RPS25 TJP1 SSBP1 TNFAIP2 TAF9 RAP1B RALYL SMARCC1 H2AC21
TRIP13 EIF3E MAGED2 RPL28 PPID PDF PCCA SFI1 AP2A2 DNAJB11 SAFB2 MYH14 MAP1B CDKN1A ANXA8 ZNF207 NSUN4 GEMIN4 TMPO STOM COLGALT1 ACTN4 PGD ANK2 NME4
MRPL12 U2SURP CCT5 HSPH1 EIF2D H2AC6 PEG3 GRB7 PFN2 HNRNPU THOC1 H3-3A STAT1 ACP1 ATP9A IK AGL BCAS2 SYMPK RPP30 DDX54 CLTB HELLS PURA DDX50
CBX3 CENPV RPL29 CAMK2D H3-4 NUAK1 MARK1 BUB1 PTGS2 H4C6 RPS15 RPL26L1 SMC2 MTA3 ERBB2 MSH2 NUP210 LRRC59 DIAPH1 RPS4X SNAPC4 RAB1A DGAT2L7P CALM1 POLR2B
AKR7A2 SENP3 IRGQ EHHADH EXOC3 NCOA3 PSMA6 KRT85 SGPL1 POGZ CD81 KRT17 LACTB PNN HIRA CUL4B ATP5F1C ZBP1 CMAS RUVBL1 SKP1 LARP4B LGMN RAB15 AGO2
AQR IPO5 CCT4 EIF2AK2 CDK2 RPS20 PPP1CA RRS1 RPLP1 PCNT RPS19BP1 MRM1 ITSN2 HK1 SREK1 KRT35 KHDRBS2 NEXN PUM1 POLR2C RPL35A F8 NOP10 DROSHA AIMP1
DNMT1 DBT CALML5 NXF1 MATR3 RAB7A NDRG1 GUF1 MLKL BUB1B HNRNPA2B1 SLC25A11 DOCK2 IKBKE MRPS27 ANKHD1 EMG1 ITPK1 CYB5R4 EXOSC6 TRIM41 SLC2A1 SLX9 VAPA TARDBP
EXOC7 RPL12 TOR1AIP1 CEP250 GLA WDR77 RPL35 PLEC HMGA1 ARF5 ADCY5 MME CAMKK2 NPLOC4 QKI XPA MACROD1 MRPL38 SEC23A HSPA6 TPX2 SLC25A4 HNRNPA1L2 HNF4A RBM7
ACACA PCM1 ALDOA NR2F2 DSC1 TUBGCP2 MAP3K1 EIF4A3 EWSR1 KPNA1 RPL7A NRG1 SNRPF SIK3 PAK1 SERPINB12 CDC37 MAPKAPK2 PCNA LBR RPP38 SAMHD1 DDX56 ARF4 LMNB2
PSMD2 RBBP7 PSMD9 MRPS26 GOLIM4 YBEY IGHG2 ZNF638 RBM27 NASP BEND5 NOP16 TAOK1 HNRNPA1 USP48 WDR33 LSM14A MARK4 HNRNPH3 GOT2 NACA4P RPF2 SLC25A1 GOLGA7 MAP3K14
TRIM25 CRKL NR2C2 PKN1 EEF1D CTNND1 RBM17 AGRN ETV6 SPIN1 TWF1 PARVB SKIC3 CCT3 WIZ PSMD1 ATP5PO RPL21 PPP6R3 ARNT DDX19A POLDIP2 ARID1A ATP6V1G2 CPSF3
ZC3H15 ACADM VSIG8 EZH2 DARS1 CSNK1A1 RAB35 AGO1 GOLGB1 USO1 SF1 TP53 DOCK8 KRT33B PSTPIP2 NUP93 POLR2I DARS2 RAB39A KRT76 U2AF2 HADHB VPS13D PUF60 CLTCL1
LANCL1 SFPQ SARS2 MEMO1 SRSF2 DMAP1 DLD NBN PRPF8 ZYX PPP3CB PRKAB1 CD59 METTL17 MRPS31 PABPC3 AFG2A SHMT2 ARF6 ARSB GMPPA PUS1 HSPA5 ANAPC1 PRP4K
KEAP1 PSMB6 WRNIP1 IGF2BP1 ACOT8 HYOU1 EP400 CBS CCT8 SRP68 PRKAG2 LIN7A PIM1 PNPLA6 SEC31A SEC24B ISG20L2 CCDC86 IKBKG FBL SERPINB3 RPL36A MTHFD1L GNB3 IMP3
CLIC1 KRT4 UTP14A TPR RBM15B UCHL5 ZNF346 FBXW4 MTAP EIF3F MYO15B EPN1 UBB FTSJ3 SNRNP27 DDX3X MRPL37 SRP14 DYNC1I2 PKMYT1 CYCS TPM2 GEMIN6 SMAD5 NOP14
LLGL1 STK33 RAB11FIP5 ALYREF PPFIA1 GPKOW ERH CAVIN1 HNRNPH2 FOXK2 MPO MCM6 HBD PWP1 HDAC6 ZCCHC3 POP1 KDM1A NCOA1 XRCC4 BABAM1 SF3B4 MYBBP1A LSM7 RNF130
ABCD3 EZR ITCH SNU13 RPS19 PTBP3 HMGB1 XPO5 TIA1 RPL24 PFKP PDPK1 INTS14 UBL4A DPF2 ACTR2 NOB1 MRPS12 CTCF IDS CSTB DDX18 CSTF1 PABPN1 SMAD3
SEC61A1 SNRPE SLIRP SRPK2 CTSH RSL1D1 MED12 LIMA1 PTGES3 YWHAQ FKBP4 GTPBP1 EIF3L RCBTB1 ERO1A MIS12 PIK3C2A TIMM50 HEBP1 SF3A1 RPL17 BAZ1A TGM1 CCT7 PAIP2
POLR3D GMFB RPA1 HSP90AA2P KRT82 SUPT16H HSPA4 STAT5B ATP5F1B KCNAB1 PYCR1 HIF1A ARL2 NUP155 PARP1 BOLA2 NEK1 ATP5F1D FUBP3 CRK RAB5IF ARHGEF11 PSMD4 CWF19L1 RPS27L
LLPH PKP2 ANXA11 HSP90AB1 ZBTB7C AHCY SARS1 RPL36AL GSN RAD18 ESYT2 NIF3L1 CCT6A UBAP2L TIAL1 KRT6C NEDD8 RPS6KA1 ABCF3 APC2 HNRNPR TRUB2 TRMT112 CSNK2A2 PPP1R10
ACOX1 MYOD1 IGHM RPLP0 DNAH2 YTHDF3 HDGF ACTR1B STRAP CCNB2 LRSAM1 ESR1 NIPBL MAT2A ARHGAP17 DDA1 MAGEE2 RAE1 IQSEC1 PPA1 KRT18 GSTP1 SRSF1 NUDT1 HSPA7
DIS3L2 CUL3 ARF3 CDK3 SMU1 RPS11 PUM3 MRPS17 MCCC2 STAU1 EIF3B UGDH MAP7D1 ARFGEF2 LRP11 LEO1 MED4 TMOD3 COPB2 PHB1 CDK1 SUMO1 TRUB1 AHNAK UACA
CUL2 RAP2B NUP133 GNL2 HDAC3 HSP90AB2P PRKCA SDCBP NUP37 DYNC1LI2 HTATSF1 PCBP1 PLS3 RAN ENO2 PSMD12 GUCY2F PSMD5 WWP2 PLK1 SERPINB13 PHF3 ELAVL1 PHB2 MTA2
STAG2 KIF21A RTCB RPS29 SMARCA1 CIZ1 CFL1 KRT14 SCAF4 CKB EXOC4 NUDC TF PPP2R1A LUZP2 GLUD2 S100A6 DCUN1D1 H2AJ SUPT5H RPN1 PGAM5 COPG1 ANXA6 MICU2
SNRPD2 CUL4A KRT31 STAT3 RTCA RPUSD2 HSDL2 PRPF31 MRE11 PRSS1 FBXO46 AP1G2 RFC5 APBB1IP POFUT2 PARP4 LRWD1 IGF2BP2 PICALM ZNF326 UBR4 USP9X SMC1A PABPC1 COPG2
NUSAP1 RAB33B AUH PPM1A DHX15 LGALS1 STMN1 GALK1 GTPBP10 RPL32 NUDT16 PTCD3 TRMT61B UBE2N MMS19 EEF1G RPS6KA3 MCM5 PTPN11 TMEM109 IMPDH2 MRPL16 PSMA2 PRKAR2A CCN1
YTHDC2 ARPC4 DDX23 VCP DGKE GNAS HBG2 PCBD1 DST CDK4 DUT MET TAF5L H1-5 ANKRD30B APLF BCLAF1 SEPTIN9 MASP1 LSM14B RFC3 EML4 GARS1 PRRC2A UBN1
PRKAB2 SIN3A GATAD2B TUBB6 CSNK2B POLD2 QARS SEC16A RCN1 HEXIM1 PDIA4 NSL1 SAG COL8A1 NF1 GTF2E2 YEATS4 HLA-B GYS1 DLST NSUN5 XPO1 FYTTD1 BRIX1 CCDC124
TRMT6 RPL18 AIFM1 EED H2BC3 RAVER1 PRDX6 CUL9 CSNK2A1 CCNA2 KPNA2 NIBAN2 RPS4Y2 FLCN NACC1 TEFM ANAPC4 DYNC1H1 LENG9 WWP1 RACGAP1 TYMS DDX41 TRRAP CACYBP
KIDINS220 SLC25A13 HNRNPC DDRGK1 ARCN1 SPECC1L RPL7 DDOST HSPE1 IL7R RPS2 POLRMT RPS10 LRRC47 SMARCB1 SPTAN1 YAP1 BRD8 ZC3H4 TOP1 DAPK3 MRPS5 ITGB4 ALKBH7 VPS54
RPA3 MPHOSPH10 KRT2 RRP1 COPS6 EXOC5 RUVBL2 HDLBP SARNP CDC27 DNAJB5 POLG2 MAP1S KRT80 HBA2 SERPINB4 ARGLU1 ITGA4 EPB41 KNL1 SHROOM3 NELFCD MRPL23 ZNF787 CDK14
DRG1 TPM1 TNPO3 AKAP8L EPB41L2 GTF3C4 HRNR CD4 H2AC19 OLA1 H2BC5 UMPS GSPT1 RCN2 WBP11 MRPS7 LAMA5 ATG4A NIP7 SRSF4 TMED2 PIAS1 DHX16 FAR1 KRT7
DDX1 IQCB1 NEDD4 DDX19B RPL6 PSIP1 DHCR24 FUS POLR3B MKI67 ARPC5 DNAJA2 RPL34 PRPF19 NDC80 C10orf90 CDK11B LAD1 EPB41L3 CNOT10 NCAPD2 PRKACA CCNO TRAF6 RPS8
FEN1 GOLGA2 CNP SEC24A RBFOX2 S100A8 YLPM1 BRD4 ATXN2L PSMA7 RPL8 AARS1 ACTN1 RPL13A TARS2 THOC2 EP300 GNL3 CAPZA1 ADAMTSL4 NSRP1 SRI STRBP SMAP1 ESF1
SIK2 MRPL18 SF3B5 MAN1B1 TUBB3 ESRP2 PARN CORO1B CHD8 PDXK LYPLA1 RANBP1 MRPS35 EIF5A HNRNPAB ARPC1A DOCK1 DSC2 EIF3H PRH2 DHX8 ARG1 MRPL20 KARS1 EPRS1
VPS35 HNRNPDL PRPF39 MFAP2 MTDH COL17A1 ATM GMPS RTRAF UBC PELP1 PALM2AKAP2 ECT2 IRF3 PPP1R12A CAVIN3 NCAPH EIF5B ABT1 XRN2 TSG101 WEE1 FAM91A1 EEF1A1P5 ARRB1
GTPBP4 SKIC8 TUBA3E PDHB PPM1B GART KRT5 RARS2 PSMB2 TTN TOB1 KRT1 MAP3K11 NUDT21 HBS1L MAP2K4 EMD LUC7L3 MRPS2 RPS9 CDK2AP1 PPP1CC EHD4 TAOK2 MAP2K7
TMEM160 CKS2 VPS51 ACSL5 TSLIG3C DNAJB1 RPS17 SRRM1 MYO1D NCAPG NDUFB4 EIF2B5 DEK ITGA5 GTF3C1 MELK USP24 DECR2 CSTA MDM2 NUFIP2 CPSF4 AZI2 TRA2A PCCB
PSMC6 POLR2E TXN FNTA SPTBN2 ELP1 RAD21 SF3B2 TNPO1 HIP1R SF3B1 KRT75 MYO1A ACO2 SF3B3 SPR RPS13 CDK17 RPS18 ERLIN1 STK10 EIF3C OBSL1 VAV2 CMYA5
CLPX SYNPO SND1 ATP1A1 TUT4 AIMP2 RBBP4 MRPL49 EEFSEC EGFR CUL5 HSPA8 RANGAP1 STBD1 KIF4A ATF2 AURKA CHD4 HSD17B8 MIDEAS CPSF1 ARHGEF12 RAF1 SUZ12 SNRPG
HEATR1 MMP2 NFKB1 BLM CLASP1 NOP58 BUD23 HADHA GFAP TRIM21 RPS24 HMGA2 MYO1C NUDT16L1 SLC16A1 ESR2 NDUFS3 GPC6 ATG7 MED12L CWC15 DBN1 INPPL1 EIF4A2 INTS15
KIFBP DSG1 NDUFA2 MRPS16 NACA PSMC2 TUFM MYLK2 ABLIM1 PSPC1 FLNC NOP9 MYO6 SPRR2E AP2B1 DHX30 SCAF11 UBE2M GAPDH DOCK5 TPM3 ANXA1 RDX ESD LSM3
TRA2B FARSB EEF1E1 NMT1 LARP7 CYFIP2 DDX20 S100A7 EIF3K VASP RRBP1 PHF5A NONO ABCE1 MORF4L2 CSDE1 SON VCAM1 THRAP3 MRPL11 SNW1 PGAM2 NOC4L LYZ TTBK2
FAF1 TICAM2 PPIH SRSF7 HNRNPD BRI3BP OXSR1 SOS1 ACSM3 WDR18 COQ8A LUZP1 NARS2 EXOSC4 CDSN PTK2B TTC9C THUMPD1 HARS1 MARK3 CHTF18 TBKBP1 P4HA2 ERCC6L PPL
PRKCSH SLC1A3 FAM120A CEP55 PSMB1 IGKV1-5 VPS52 FN1 LIN28A PDCD10 PIGK HNRNPA0 KCTD9 SNCG SMARCA4 EIF4EBP3 CKAP5 AK2 CLK2 MACF1 H2AX USP34 NQO2 KYAT3 SSR1
SPATS2L PRMT5 ULK3 HDAC2 ERI1 RAI14 MOB1A TRAF1 DDX24 RAMAC TAB1 GPRC5A LMO7 DUS3L WRN MAP1LC3B PSMB4 SCAF8 EXOSC7 POLB UBE2Q1 USP10 HERC2 SRSF6 EEF1A1
ZRANB2 CREBBP STAB1 NAT1 LETM2 RBM4 PPIL4 GNB4 SNRNP70 FUBP1 RPL27 MSH5 PPP2CA EPS15L1 KIF2A MAP4 RPL10L SPEN MRPL19 SNRNP40 BZW1 GVINP1 LLGL2 SOX15 SYNE1
LRRFIP2 SUPT4H1 MTHFD1 TECR SHC1 FARP1 MYC SLC25A3 RPN2 PHKA2 VARS1 SCYL2 LRRC40 CAPZB MCM4 ADAR TRHDE ZNF510 BSN SPRR2A BUD13 NUP88 APOBEC3B ORC3 GSTM1
DNAJA1 CBR1 SRSF10 DOK7 SPTBN1 TKT LGALS3BP SEC61B H2BC21 MRPL53 SRSF3 CDKN1B NTPCR LSM1 RPA2 H2AZ2 RPL10 THAP1 YWHAZ ARHGEF1 PPIG HSPD1 TUBA1C SLK KRT16
ASCC2 FKBP10 PATZ1 NFAT5 STON2 SPRTN HIP1 PDIA3 PRPF4 PSMC4 NOM1 ALDH6A1 RBM10 ATP5ME TAF15 SUMO3 RPL23A SERPINB2 IQCH UHRF1 CC2D1A TCEA1 LONP1 TMED7 BPIFC
PCMT1 SFN SSB POLR2H GNB1 PPIA CHCHD1 CNN3 DDX21 VPS33B DDX4 FARSA TAGLN2 NFIC DCD SERPINB5 LAS1L LTV1 GNA14 ATR APTX CDK7 GANAB CD2AP DECR1
NKRF PKM NME1 H1-3 PCBP2 MRPS34 CAT SMARCD1 HPRT1 MSI2 RPL18A FCF1 CA2 CPT1A GRB2 SLC3A2 ALDH18A1 SRSF11 HPCAL1 TLN2 SSRP1 CTSA UTRN WDR45B MPRIP
XPO6 RASSF5 PRPH ZNF512B ABL1 CLTA XRCC6 PSMA3 PPP3CA EIF6 SCIN USP7 SURF4 HSP90AA1 DKC1 COPE FHOD1 ZC3HAV1L UBD CTTN VAV3 FGFBP1 POLR2D TRMT2A EIF4G3
DOCK7 RPL11 LDLRAP1 SMARCAD1 DDX42 RPS16 ADD1 LRRC1 TSLIG3A DYNC1LI1 RPS3A H3C2 XPNPEP3 PSMC1 RNF2 FIP1L1 BUD31 SNUPN IDE EXOSC1 TENM3 VPS4A EEA1 CAMK2G SDAD1
NCOR1 NAT8B ECH1 SKP2 KCTD12 HPSE CAPNS1 SMAD6 GNAI2 KHSRP ARAP1 CAMK1D INTS12 TSLIG2 ASCC3 CAMSAP3 HNRNPH1 PRKCI ANXA8L1 RXRB HAT1 PDLIM7 DHX38 USP11 AFDN
RPL23 MPG UBE2L3 TFG RIBC2 FASN PSMD13 RBM3 RPL3 MGMT DIMT1 ATAD3A GULP1 NUF2 CNOT3 MAD1L1 ATP5PD UTP18 ARPC2 TPM4 PMVK DTYMK DLAT MCM2 DGCR8
GTF2I ELF2 MTHFD2 METTL16 ZC3HAV1 RPS14 GABARAPL2 U2AF1 CDC16 YARS1 SNRPA1 SRP54 RANBP6 GPI SEC31B ACOT9 AZGP1 PUS7L WDR36 TRMT10C ATP5MG NR2F6 ACTR1A MRPL44 CDK5
ABLIM3 NUP107 AKT1 ANXA2 DCAF1 SRM SNRPB2 ACTC1 MRPS22 MGME1 CDC23 CORO1C ARFIP1 CAPG YAE1 EXOSC2 STIP1 BCKDHA NAPA C1QBP RPS26 DBNL YWHAE MYO18A CDC25C
CENPF RBM42 COBLL1 PSMA1 NSUN2 POLR3C CDC5L KRT71 COA6 SMCHD1 RBM12B TFCP2 EPDR1 DSG4 AP2M1 CHD6 TUBGCP4 ZFR IST1 A1CF SMARCE1 PTPN23 ERG LIMS1 PAK4
DDB1 WDR62 EIF3D PPP2R1B MBD3 PHGDH PSMC3 CNOT1 TUBA4A MRPL22 PCBP3 RBM34 H1-10 PFKM UPF1 RPS12 NELFA TAF12 ITPR3 SPECC1 KRT27 SERPINH1 DIAPH3 TNK2 RCC2
MYL12A CDC20 NFKB2 CALCOCO2 COPB1 KPNB1 RANBP2 SRP72 RASAL3 DDX28 PLOD1 SETD2 PAWR PSMD3 PFN1 PRPSAP1 KIFC1 CSNK1A1L SPIN3 ARF1 DHRS2 BCAP31 CHD3 IQGAP1 RBMXL2
TMEM214 HMGB2 ACLY IGHG1 UBA52 PARP2 SLFN5 TEX10 NSD2 P4HB PCF11 AFG3L2 ANAPC7 TMED10 TRIP12 RIF1 ASF1B VARS2 MRPS14 RAC1 ATG3 PRDX3 NFATC2IP RPL26 CPSF7
MTPN MAGED1 NCCRP1 ANP32B SMC4 LMNA KIF5B YTHDF1 DCXR VAT1 LRRK2 GRWD1 SMURF1 EIF4G1 FLG2 MRPS11 LDHAL6A NARS1 KRT78 ARRB2 MAGT1 ASAH1 LIN7C UBE2S NAA15
RPTN SFXN1 RACK1 CHCHD3 HSPB1 PARVA POLDIP3 EHD1 CHLSN FASTKD2 TUBB2A RAC2 GATAD2A NAP1L1 ZC3HC1 TTK SDHA EEF1A2 MYO1B UCK2 RPS6 OCIAD2 RPS15A EXOSC10 MOGS
LARP1B PAICS CHTOP PYCR3 MAPK14 PTCD1 LRRC15 CCM2L SART3 PGM3 EIF2B1 DIDO1 WDR1 ASS1 MRPL47 CCNT1 TUBA1A DSP PBXIP1 KRT3 TTLL12 MSH6 PLOD3 UBTF FERMT1
APOE BMP2K CHUK CTNNA1 MYL6 CAD PHLDA3 WDFY3 IPO11 HSPA12A RING1 SUPV3L1 SEH1L TYMP ZNF30 WDR48 BAG4 AAK1 KRT73 NCOA7 OGDH POLR3A NELFB RANBP9 SMAD1
SNRNP200 HNRNPUL1 RBM39 MRPL13 USP39 SMARCA2 KRT6B PTBP2 DNAJC9 CHD7 HS2ST1 H2BC12 PFDN2 POLD3 DDX55 EHMT1 SET RAB10 RPS7 ARID3B HSCB ACTA1 LAMB2 RCC1 UTP23
SRPX STK24 SETX CANX CRYBG1 PSMB5 RPL22 FSCN1 DAP3 BSG SAFB VPS53 NOP56 RPL13 RPS28 CAND1 LCK LUC7L2 PNO1 HAUS7 CARM1 IQGAP2 TMC1 BYSL MED16
PES1 CAPZA2 EIF4A1 ATP5PB ACAT1 PI4KA AKAP1 CSTF2 CPSF6 KIF24 WDR6 GNB2 RPL37A TRIM56 TOE1 RPS3 ERAL1 RFC1 EIF4B PEG10 TPI1 IGHA1 PPP1R9B IFI16 RAB3GAP2
TMED9 EPS8L2 MRPS23 HSPA1L KMT2D PDIA5 HSPA9 AHSA1 BRD7 MRPL48 HAX1 EIF3CL MEPCE HP1BP3 PRKAA1 DBR1 ALDOC RASSF1 LSM2 MED1 PPM1D HNRNPA3 SVIL RRP12 CHMP4B
KRT24 OTUB1 RPS23 UNC45A RPL5 SYK MAZ S100A11 TFAM VTN ATG16L1 RIPK3 CYP2C8 MACROH2A1 CDKN1C EIF4G2 WDR11 NCLN BAG2 CDKN2AIP RRP1B THAP11 RNF17 CLTC UBR5
PRMT1 HSPA4L CNBP KIF27 BRCA1 PLCD3 ILK EIF4H SART1 RBM22 TADA2A THOC6 SYNCRIP RPL19 INTS6 RPL37 TLN1 EIF3I PIK3R4 NEK9 PRDX1 PSMC5 BZW2 THEM6 GSK3A
KRT15 HARS2 C19orf53 HNRNPL ENO1 VHL PKP3 KLF16 KLHL12 GPC4 COXFA4 MYL6B MAMDC2 ARHGEF6 CIRBP CCDC88C CBL SPATA7 ANLN KRT19 KRT13 CARS2 CKS1B SCRIB POF1B
S100A9 BCL2L2-PABPN1 HDAC1 MAPRE1 WASF1 AFG2B METTL13 JUP POLR1A MRPL27 H1-4 DCTN2 FLNA NIPSNAP1 VCL NUP160 GSTK1 PACS1 MCM7 HTRA1 MPP2 ALDH3A2 GSDME PNKP LIN28B
ALDH2 GLUD1 MRPL1 RPL7L1 NBR1 IGF2BP3 DDX27 MRPL24 TBL1XR1 TP53BP1 MRTO4 TFRC GAK ANAPC2 TSLIG3B SUMO2 HNRNPK ARPC3 KIF2C SNX3 ANXA4 PUS7 HBZ WDR4 TAF1
NIPSNAP2 COPS3 SPRR2B ACTB TNIK TCP1 GYG1 DIS3 PIP MAPK8 H2AC4 ALKBH2 RPL14 LYAR DAZAP1 RBM45 H2BC13 RPS4Y1 HACD3 RARS1 NUMA1 IARS1 NOC2L LIG3 RPL38
MLEC POLR1C SRSF9 FOXK1 SUGT1 EEF2 EIF5A2 RPL10A CHMP2A RPS6KA6 MAP7 UTP3 MRPS18B CPS1 RFX5 MYH10 CTSD H2BC7 YARS2 SMC3 TNRC6B SPTLC1 CDK13 RPLP2 CDK11A
NUP214 BUB3 AAR2 DDX3Y TUBGCP3 PDHA1 MRPL40 PUM2 AP2S1 ALDH9A1 GABARAP POP4 FBXO6 ATRX COPS5 HNRNPCL1 WASF2 H2BC9 TBC1D15 CFL2 FBXO22 NOMO2 VDAC2 CHCHD2 S100A10
PTRH2 PATL1 PRPF3 EIF2AK4 RNF32-DT MRPL15 DPM3 GSTM3 ARHGEF2 MARS1 MYH9 C8orf33 IPO7 DHX9 CKAP4 NSMAF ATP2A2 ALB PRRC2C SERBP1 NOLC1 HNRNPM MSH3 CAPRIN1 YBX1
SDHB EIF2B2 ANP32A TUBB4B FLOT1 ENAH IGF2R RECQL H2BC15 HNRNPF HKDC1 EXOSC3 TANC2 POLG UBE2NL C11orf68 ZWINT AP3B2 FMR1 DCTN1 DSN1 PRKDC DDX46 NAT10 TCOF1
ZC3H14 ERCC1 EIF2S2 FANCI ETF1 NFX1 PAK5 NOP53 QPCT SEC13 PTBP1 RPSA RBMX INTS10 APEX1 EPB41L5 RFC4 VAMP8 LRPPRC PRKAG1 PDCD6IP GMDS INTS3 KANSL1 YME1L1
RBM12 PRKAA2 PNP CPNE3 ORC2 STK38 ATIC ZC2HC1A AKAP8 MARK2 GAR1 DDX39B TRIM29 LMNB1 SRRT SNX2 MIF MYL1 AP2A1
